Gene list: myosin binding (GO:0017022)
Species: Caenorhabditis elegans
Database: WormEnrichr library GO Molecular Function AutoRIF
Set type: genes linked to the term through PubMed papers that mention both

Genes (111):
unc-22, gon-2, ttn-1, egl-8, lim-9, gpa-16, igdb-2, gtl-2, unc-96, lev-11, daf-16, egl-46, chin-1, apx-1, myo-1, tra-3, tra-1, pat-10, cash-1, par-1, ced-10, crml-1, goa-1, rhgf-2, dapk-1,
iff-1, mig-2, nmy-2, elt-2, unc-73, max-2, unc-87, fem-3, mlc-1, deb-1, lgl-1, ham-1, fem-2, rab-5, crt-1, paa-1, act-2, unc-15, rnf-1, peb-1, csn-6, unc-95, let-99, unc-98, rsa-1,
dbn-1, par-3, itr-1, vps-11, sma-1, rnf-5, cyk-1, par-6, myo-3, unc-112, rab-7, unc-54, pptr-2, rpl-18, egl-44, pak-1, pat-3, lin-45, rpl-9, myo-2, rho-1, age-1, unc-70, mel-11, pat-6,
csn-5, let-92, cpna-1, let-23, pkc-3, unc-60, let-502, pha-4, daf-2, tln-1, scpl-1, nmy-1, ani-1, unc-45, lim-8, atp-3, mlc-4, ceh-22, pptr-1, atn-1, mrpl-36, pig-1, egl-13, egl-30, unc-97,
gck-1, cdc-42, let-60, unc-52, cyk-4, ril-1, fem-1, spc-1, rga-2, sur-6, mrck-1
